# ZNF414

Organism: Homo sapiens
Source: Enrichr library BioPlex 2017
Set type: proteins that physically interact with the named protein or belong to its complex
Resource: http://bioplex.hms.harvard.edu/

Genes (33):
- AGGF1 (angiogenic factor with G-patch and FHA domains 1)
- NOP14 (NOP14 nucleolar protein)
- PPP2R3B (protein phosphatase 2 regulatory subunit B''beta)
- MTMR4 (myotubularin related protein 4)
- ATG3 (autophagy related 3)
- KDM4B (lysine demethylase 4B)
- ZRANB1 (zinc finger RANBP2-type containing 1)
- OSBPL6 (oxysterol binding protein like 6)
- NPRL2 (NPR2 like, GATOR1 complex subunit)
- MAPK9 (mitogen-activated protein kinase 9)
- KBTBD7 (kelch repeat and BTB domain containing 7)
- DHPS (deoxyhypusine synthase)
- ANGEL1 (angel homolog 1)
- EDRF1 (erythroid differentiation regulatory factor 1)
- HSD17B8 (hydroxysteroid 17-beta dehydrogenase 8)
- NOC4L (nucleolar complex associated 4 homolog)
- CASK (calcium/calmodulin dependent serine protein kinase)
- IPO5 (importin 5)
- PPP2R2D (protein phosphatase 2 regulatory subunit Bdelta)
- ANKHD1-EIF4EBP3 (ANKHD1-EIF4EBP3 readthrough)
- THNSL1 (threonine synthase like 1)
- DCAF16 (DDB1 and CUL4 associated factor 16)
- AHCYL2 (adenosylhomocysteinase like 2)
- PNMA2 (PNMA family member 2)
- ANKRD52 (ankyrin repeat domain 52)
- ANKRD17 (ankyrin repeat domain 17)
- PBK (PDZ binding kinase)
- AHCYL1 (adenosylhomocysteinase like 1)
- GATD1 (glutamine amidotransferase class 1 domain containing 1)
- ANKRD50 (ankyrin repeat domain 50)
- KDM4A (lysine demethylase 4A)
- ERBIN (erbb2 interacting protein)
- SHCBP1 (SHC binding and spindle associated 1)
